Organism: Mus musculus
Source: miEAA, MNDR precursor

microRNAs (2):
mmu-mir-15a, mmu-mir-16-1

microRNA set: Chronic lymphocytic leukemia
